FAM221A (Homo sapiens): relations recorded in curated interaction databases

FAM221A interacts with AHCY (IntAct) [PMID 28877994]; ANKS1A (BioGRID) [PMID 32296183]; CDPF1 (IntAct/BioGRID) [PMID 32296183]; CTTN (IntAct) [PMID 28877994]; CUL3 (BioGRID) [PMID 35563538]; CYSRT1 (IntAct/BioGRID) [PMID 32296183]; DMWD (IntAct) [PMID 32814053]; HOXA1 (IntAct/BioGRID) [PMID 21653829, 32296183]; KRTAP1-1 (IntAct/BioGRID) [PMID 32296183]; KRTAP21-2 (IntAct/BioGRID) [PMID 32296183]; KRTAP4-11 (IntAct/BioGRID) [PMID 32296183]; LHX3 (IntAct/BioGRID) [PMID 32296183]; MEOX2 (BioGRID) [PMID 32296183]; NAPA (IntAct) [PMID 28877994]; NAPG (IntAct) [PMID 28877994]; NBPF19 (BioGRID) [PMID 32296183]; NOTCH2NLA (BioGRID) [PMID 32296183]; NOTCH2NLC (IntAct) [PMID 32296183]; PFDN5 (IntAct/BioGRID) [PMID 32296183]; PHGDH (IntAct) [PMID 28877994]; PLEKHA7 (IntAct) [PMID 28877994]; PRRG2 (BioGRID) [PMID 32296183]; RPN1 (IntAct) [PMID 28877994]; RPRD1B (IntAct) [PMID 28877994]; RPSA (IntAct) [PMID 28877994].
FAM221A interacts with RRBP1 (IntAct) [PMID 28877994]; RSPRY1 (IntAct) [PMID 28877994]; SAFB (IntAct) [PMID 28877994]; SDC4 (IntAct) [PMID 28877994]; SEC13 (IntAct) [PMID 28877994]; SEC23A (IntAct) [PMID 28877994]; SEC23B (IntAct) [PMID 28877994]; SEC24C (IntAct) [PMID 28877994]; SEH1L (IntAct) [PMID 28877994]; SEMA7A (IntAct) [PMID 28877994]; SEPHS1 (IntAct) [PMID 28877994]; SEPTIN2 (IntAct) [PMID 28877994]; SEPTIN7 (IntAct) [PMID 28877994]; SERPINH1 (IntAct) [PMID 28877994]; SET (IntAct) [PMID 28877994]; SETD1A (IntAct) [PMID 28877994]; SF1 (IntAct) [PMID 28877994]; SFPQ (IntAct) [PMID 28877994]; SGF29 (IntAct) [PMID 28877994]; SGTA (IntAct) [PMID 28877994]; SH3GL1 (IntAct) [PMID 28877994]; SH3KBP1 (IntAct) [PMID 28877994]; SHKBP1 (IntAct) [PMID 28877994]; SIPA1L3 (IntAct) [PMID 28877994]; SLBP (IntAct) [PMID 28877994].
FAM221A interacts with SMN1 (IntAct) [PMID 28877994]; SMN2 (IntAct) [PMID 28877994]; SMTN (IntAct) [PMID 28877994]; SNRNP70 (IntAct) [PMID 28877994]; SNW1 (IntAct) [PMID 28877994]; SNX2 (IntAct/BioGRID) [PMID 26186194, 28514442, 33961781]; SNX5 (IntAct/BioGRID) [PMID 26186194, 28514442, 33961781]; SNX6 (IntAct/BioGRID) [PMID 26186194, 28514442, 33961781]; SNX9 (IntAct) [PMID 28877994]; SORBS1 (IntAct) [PMID 28877994]; SORBS2 (IntAct) [PMID 28877994]; SPINT1 (IntAct) [PMID 28877994]; SPRED1 (IntAct) [PMID 32814053]; SPTAN1 (IntAct) [PMID 28877994]; SPTBN1 (IntAct) [PMID 28877994]; SQSTM1 (IntAct) [PMID 28877994]; SRC (IntAct) [PMID 28877994]; SRRM2 (IntAct) [PMID 28877994]; SRRT (IntAct) [PMID 28877994]; SSR1 (IntAct) [PMID 28877994]; STOML2 (IntAct) [PMID 28877994]; STON2 (IntAct) [PMID 28877994]; SUMO3 (IntAct/BioGRID) [PMID 32296183]; TNIP2 (BioGRID) [PMID 27609421]; ZNF417 (IntAct/BioGRID) [PMID 32296183].